spinocerebellar ataxia 12
Xenopus laevis, Alliance of Genome Resources disease annotations

An autosomal dominant cerebellar ataxia that is characterized by minor ataxia and intention tremor, has material basis in CAG expansion of the PPP2R2B gene.

Identifier: DOID:0050962
Synonyms: PPP2R2B-related condition; PPP2R2B-related disorder; SCA12; spinocerebellar ataxia type 12
Parent terms: is a autosomal dominant cerebellar ataxia
Evidence codes: IEA electronic annotation

Associated genes (2):
- ppp2r2b.S (protein phosphatase 2 regulatory subunit B, beta S homeolog): implicated via orthology, IEA based on PPP2R2B (Hsa)
- ppp2r2b.L (protein phosphatase 2 regulatory subunit B, beta L homeolog): implicated via orthology, IEA based on PPP2R2B (Hsa)
